# HCC2429

Organism: Homo sapiens
Source: Harmonizome dataset DepMap CRISPR Gene Dependency
Set type: cell line
Association: gene-cell line associations by sensitivity of cell line to gene knockdown
Measurement: relative cell proliferation

Non-Small Cell Lung Cancer cell line (Cancer Dependency Map)

Genes (642):
NSD3, NUTM1, TBR1, BEND7, IQSEC1, SP8, TTLL1, MLLT10, SIRT1, EIF4A2, RORB, RHPN2, KDM2B, UBE2E1, MACIR, IRS4, ADM2, HLF, XG, ZBTB18, SPAG6, BMI1, MKNK2, SPIN1, INPP5E,
NLRP8, PIM3, BSCL2, PERP, FST, ZNF114, CLPS, WSCD2, NKAPL, GLO1, LAMC1, ABCC5, HS3ST6, NEU2, SLC39A6, GLCE, ZNF135, PAX1, FOXE1, SERPINA1, GFRA1, DPF1, C2CD4B, LIN28B, OR52W1,
LMF2, MOSMO, ST8SIA1, DCAF16, ANP32A, KRT7, ABCB11, SSBP2, H2BC1, CXXC4, ATP7A, CCKBR, SLC6A15, AZU1, PROCR, MSX1, PHC3, ASCL5, TMEM116, CHST2, AMOTL2, PYHIN1, EFCAB9, LIX1, NLRP3,
L3HYPDH, SLC39A13, NOTO, HNRNPA3, PAX9, FFAR1, ARL8A, DLX1, BICRA, CYP26C1, TMEM158, RAMP2, KCNH2, FMO1, PUS1, JAKMIP3, SLC9A7, LRRC8E, MTF2, POU5F1, RCAN1, GAD1, PPM1L, NLRP6, RING1,
FRAT1, SLC4A10, THAP6, NUDT15, TP53INP2, CBX4, SLC7A3, CCNL2, APOL2, C19orf73, IER3, ZFP62, KCTD16, NKX2-1, RABAC1, SPTAN1, PLXNC1, ZMAT3, RBPJL, LTN1, PDGFB, HIP1, MS4A15, NALF2, CYP4F12,
DNER, ZDHHC22, C2CD2, METTL5, GPR132, H4C4, HAS3, FBXO17, CNBP, MOV10L1, MSANTD3, ATXN2L, GBP4, FAM162B, NCMAP, ABTB3, MAP3K3, NCKAP5, ADAM12, GPLD1, LY6E, LRP5, SEMA4C, TRPM4, KDM5C,
MFSD1, IL12RB2, FREM3, STAG1, KRTAP19-8, TRIM17, EGLN2, GLCCI1, UMOD, TP53I13, DPYS, LRRC32, STK4, SOX2, DHX32, CAMSAP2, ZNF544, STAT5A, CARMIL2, DKK2, PREX2, VPS35L, CRELD2, ATG13, EVI5L,
C2orf42, IRX4, FBXW10, KCNF1, PUM1, GPM6B, EPHA1, ITGA11, TTYH2, TENT4A, SNX5, LAIR1, FBXO33, ABL1, LAMB2, ANKRD27, SPAST, NEUROG3, MYBPC3, ICOSLG, GZMB, OR2AG2, DNAJC1, DHX29, KRT20,
ZNF692, MCTS1, LACTB, ATG4B, AP3B1, KRT6A, PHIP, TEF, GDF10, JOSD1, FLYWCH1, OPN3, PRAF2, CHRNA10, ZC2HC1C, ZNF425, TNFRSF4, FUCA2, ZNF695, TAF4, OR2A2, TAS2R46, HERC2, ATF7IP, NONO,
HOXC13, ZDHHC5, GALNT7, HPCA, FPR3, TRAM1L1, RNF2, FGF6, U2AF1L4, CEACAM6, ZC3H12A, OGFR, TDRD5, SBSN, CEP89, TM2D1, FBXW12, METRN, TGFBR2, TBC1D32, HPN, NCAM2, ANP32B, BPIFB2, ZNF677,
CYP1A1, PCED1B, ACAP3, SYAP1, TBX19, THRSP, TREM1, SP3, OR13C8, METTL25, FOXN3, SLITRK3, SGMS1, GALNT3, SPRYD7, AKAP8, RAP2B, RBFOX2, DMRTC2, MUC7, SLX4IP, RAB13, JMJD8, GAS7, ZC3H6,
SLC47A2, GMEB1, CLU, IDS, IRF6, RTN4RL2, DEFB115, BRPF3, SSC5D, SRSF9, TCEAL2, CYP1B1, SPMIP3, BRWD1, FIBP, KLHL7, ZSCAN20, NGRN, TSGA13, IDUA, S1PR1, PPFIA3, CDC25A, CD68, SLC5A11,
NLRP13, CRYGB, SUV39H1, PRICKLE3, DACT2, WWC2, AQP1, BBC3, SH2B3, FSCB, MCU, MANSC1, LIPE, HNRNPAB, PLA2G4D, PLAU, SCP2, BRD7, OLFML2A, PLXNA2, SPINT1, NIBAN1, SH2B1, OR52E8, H1-4,
PLIN3, ZFYVE26, AJM1, TMEM39B, CEP97, TRA2A, KCNH5, COL8A2, EPHX3, PIGL, UVSSA, KAT7, PPBP, STPG1, SSX1, COMT, DPY19L2, SMARCD2, NIPAL1, MAZ, SLC44A2, CMTM1, SELENOM, VKORC1L1, IL17RC,
VIPR2, SLC25A40, ROBO1, BDNF, AIRE, WDTC1, ANKRD44, RBM15, DPEP3, DRC8, PSD, OR13C4, APOE, CDV3, BCL2L10, CMKLR1, HOXD13, ARF6, TCF7, MEGF6, ZSCAN2, DDX25, HOXD9, FOXO3, NME6,
TMEM209, MRPL2, ANKRD17, UBXN7, SLC71A1, TOMM5, HACD4, ZNF521, PIWIL3, SSH2, TAF15, NTSR2, OTUD1, TOM1L2, NUMB, DRG1, SLC19A3, ZC3H7B, OR13H1, SUMO1, ST8SIA2, WRAP53, JAKMIP2, H2BC10, SERINC2,
SLC16A7, GNAQ, RUNX2, RCOR1, SPIC, GAP43, LRRC75A, ROPN1, TADA2B, PIAS2, POLG2, COBL, WWOX, ADIRF, TRIM21, P2RY2, CREBL2, KRT80, HOXD11, SFTPD, PHC1, MPRIP, GABPB2, SNAP29, SLC6A7,
PCDHA3, MSLN, ACOT12, SLC8B1, MYOZ3, TGM1, RNF10, CMC1, STUB1, FAIM, HSD11B1L, C15orf61, TLCD3B, MSTN, SHISAL2A, LILRB2, SLC22A17, KRTAP5-5, ZSWIM6, CTF1, RNF32, ACP7, DHH, MUC17, MRPL51,
SGPP1, SORCS3, P2RX4, ALB, GARIN6, ARFIP2, CDKAL1, NWD2, WDR59, PCDHA9, CYP2F1, SLC22A14, SV2A, BCL7A, HAT1, ANGPTL7, LUM, SNX27, CDH16, OR7G2, C22orf15, ACADSB, JPH1, FASLG, EXT2,
EIF3L, PPIF, GPT, TEKT2, WNT10B, SPEF1, JDP2, OTUD5, SDR42E1, ATRX, MXRA7, TET3, ADD2, H2BW2, FGF4, EPS8L2, ZNF658, ABHD8, NOX4, NSMCE4A, TADA1, SNAI2, C5orf15, ENDOG, TWF2,
ATP1B4, CSTF2, KLHDC3, FBLN1, RNF151, DLL3, ECHDC2, FAM53B, TRH, EPHA7, ARHGEF5, AGPS, ADGRG4, COG7, MOB3A, ARL4D, CTDSP2, EFS, KRTCAP3, AMMECR1L, EXOC4, NUAK1, DTD1, OR4N2, PLIN2,
ACTN2, PPIH, EIF2AK1, UBE3D, WNT7A, CHFR, DSPP, OR10H5, PSD4, ANKRD34A, MS4A7, USP54, DTX3L, FGFR3, ATP1B3, SUPT20H, NUDT17, RCN3, ZNF554, SLC44A3, CDH22, ARHGAP30, SYNCRIP, PIP4K2A, FLT1,
USP22, CCDC97, OMA1, NMNAT1, UBTD1, CRYBA4, YJEFN3, HIPK4, EXTL1, OTOL1, DNAJC19, ANKRD6, GARIN3, FAM53A, NUDT12, PTAR1, ANKRD13B, OR4K1, FIS1, SETD7, SHD, CKAP4, PRX, EED, HIF3A,
NEK4, KLF16, CAMKK2, TJAP1, LRP2, SELENOP, PTPN3, OR7G1, TWF1, PAQR8, CYP2A6, RAB19, PPP1R1B, CAMSAP3, CPA4, AEBP2, RHOBTB1, CFAP300, ARMCX5, TOX4, NIPBL, ZDHHC16, CCDC166, GAREM2, C20orf144,
JMJD6, S1PR2, NPEPPS, TPD52L3, ARL11, HNRNPD, TMEM205, KRTAP23-1, DIDO1, NPTX1, RNF152, MFNG, YWHAG, HARS2, SUGP2, DUOXA2, MRPS15, ACO1, ABCG2, NAA30, SPMAP2, CD33, SH3BP1, MZF1, B3GAT2,
SLC8A3, SNORC, FCRL3, CGRRF1, MARCKS, TAF13, SPATA22, PTGR1, OXT, CDIN1, LRRC10, MAJIN, OR1F1, RALA, CTIF, NBR1, GNG5

Link: https://depmap.org/portal/cell_line/ACH-000143
